Sulfur oxidoreductases, oxygen as acceptor (OXRSO)
Drosophila melanogaster, FlyBase gene groups

Identifier: FBgg0001007
Parent terms: subgroup of Sulfur group oxidoreductases (OXRS)

Members (9):
CG7966 Qsox3 Qsox1 Alr Qsox2 CG7049 Qsox4 shop Ero1L
